Disease: alpha-mannosidosis
Species: Homo sapiens
Database: Rat Genome Database disease ontology annotations
Description: A lysosomal storage disease that has material basis in deficiency of the alpha-D-manosidase enzyme resulting in the impairment of cell function from a build up of complex sugars derived from glycoproteins in the lysosome.
Identifier: DOID:3413
Synonyms: alpha-D-mannosidosis; alpha mannosidase B deficiency; alpha-mannosidase deficiencies; alpha-mannosidase deficiency; alpha-Mannosidoses; alpha-mannosidosis, type I
Parent terms: is a Mannosidase Deficiency Diseases
Evidence codes: EXP inferred from experiment; IAGP association of genotype and phenotype; ISS sequence or structural similarity

Genes annotated directly (1):
- MAN2B1 (mannosidase alpha class 2B member 1): EXP from CTD; IAGP from ClinVar; IAGP from OMIM; 25 more
